Pharyngeal arch  cell, Skin
Homo sapiens, CellMarker 2.0

Papers: Hair-bearing human skin generated entirely from pluripotent stem cells. Nature 2020 (PMID 32494013)
Tissue: Skin
Condition: normal

Marker genes (1):
- PAX8 (paired box 8): experiment (PMID 32494013)
